Organism: Caenorhabditis elegans
Source: WormEnrichr library GO Biological Process GeneRIF
Set type: genes linked to the term through PubMed papers that mention both

Genes (69):
- vpr-1 (Major sperm protein)
- hlh-2 (Helix-loop-helix protein hlh-2)
- glh-1 (ATP-dependent RNA helicase glh-1)
- alg-1 (Protein argonaute-1)
- gld-1 (Female germline-specific tumor suppressor gld-1)
- acs-1 (Medium-chain acyl-CoA ligase ACSF2, mitochondrial)
- mig-10 (Abnormal cell migration protein 10)
- alg-2 (Protein argonaute-1)
- gei-8 (Nuclear receptor corepressor 1)
- cnnm-1 (Metal transporter cnnm-1)
- dhs-16 (3beta-hydroxysteroid dehydrogenase dhs-16)
- din-1 (Daf-12-interacting protein 1)
- mig-15 (Serine/threonine-protein kinase mig-15)
- pha-1 (F-box domain-containing protein;FTH domain-containing protein)
- glp-1 (glp-1/Notch intracellular domain)
- daf-12 (Nuclear hormone receptor HR3;Nuclear hormone receptor family member daf-12)
- smc-3 (Structural maintenance of chromosomes protein 3)
- top-1 (DNA topoisomerase 1)
- unc-73 (CRAL-TRIO domain-containing protein;DH domain-containing protein;Rho guanine nucleotide exchange factor 26;Triple functional domain protein)
- crn-7 (Cell-death-related nuclease 7)
- sacy-1 (RNA helicase)
- cwn-2 (Protein Wnt-2)
- par-4 (Serine/threonine-protein kinase par-4)
- fbl-1 (Fibulin-1)
- mig-38 (Abnormal cell migration protein 38)
- rrf-1 (RNA-directed RNA polymerase)
- pat-2 (Integrin alpha pat-2)
- cacn-1 (Splicing factor Cactin)
- ceh-22 (Homeobox domain-containing protein;Homeobox protein ceh-22)
- lin-44 (Abnormal cell lineage protein 44)
- sup-37 (C2H2-type domain-containing protein)
- nuc-1 (Deoxyribonuclease-2)
- emb-9 (Collagen alpha-1(IV) chain)
- hecd-1 (E3 ubiquitin-protein ligase;E3 ubiquitin-protein ligase hecd-1)
- pgl-1 (Guanyl-specific ribonuclease pgl-1)
- mys-1 (Histone acetyltransferase Tip60 homolog)
- unc-119 (Protein unc-119)
- jun-1 (BZIP domain-containing protein;Transcription factor jun-1)
- aak-2 (5'-AMP-activated protein kinase catalytic subunit alpha-2)
- pash-1 (DRBM domain-containing protein)
- try-5 (Trypsin-like protease try-5)
- daf-18 (Phosphatidylinositol 3,4,5-trisphosphate 3-phosphatase and dual-specificity protein phosphatase daf-18)
- ina-1 (Integrin alpha ina-1)
- irg-7 (Protein irg-7)
- vbh-1 (RNA helicase)
- lin-12 (lin-12/Notch intracellular domain)
- nhr-6 (Nuclear hormone receptor family member nhr-6)
- sli-1 (E3 ubiquitin-protein ligase CBL)
- riok-1 (Serine/threonine-protein kinase RIO1)
- dre-1 (F-box domain-containing protein;F-box protein dre-1)
- nck-1 (NCK (Non-Catalytic region of tyrosine Kinase) adaptor protein family)
- cnnm-3 (Metal transporter cnnm-3)
- egl-20 (Protein Wnt)
- mig-39 (HAT C-terminal dimerization domain-containing protein;Zinc finger BED domain-containing protein 39)
- dpff-1 (Zinc finger protein dpff-1)
- daf-16 (Forkhead box protein O)
- ubr-5 (E3 ubiquitin-protein ligase UBR5)
- ani-2 (Anillin-like protein 2)
- pdr-1 (E3 ubiquitin-protein ligase parkin;RBR-type E3 ubiquitin transferase;Ubiquitin-like domain-containing protein)
- catp-6 (Cation-transporting ATPase 13A3;Cation-transporting P-type ATPase N-terminal domain-containing protein;putative cation-transporting ATPase catp-6)
- arl-8 (ADP-ribosylation factor-like protein 8B)
- egl-43 (Zinc finger protein egl-43)
- spe-8 (Spermatocyte protein spe-8)
- htz-1 (Histone H2A.V)
- bec-1 (Beclin homolog)
- blmp-1 (B lymphocyte-induced maturation protein 1 homolog)
- ire-1 (Serine/threonine-protein kinase;non-specific serine/threonine protein kinase)
- vab-1 (Ephrin receptor 1)
- cwn-1 (Protein Wnt-1)

Gene list: gonad development (GO:0008406)
